# JNK cascade (GO:0007254)

Organism: Drosophila melanogaster
Source: FlyEnrichr library GO Biological Process GeneRIF
Set type: genes linked to the term through PubMed papers that mention both

Genes (22):
bsk Ddc Diap1 Diap2 dpp HnRNP-K Jra kay lncRNA:Hsromega Mmp1 mmy p38a p38b p53 PGRP-LC PGRP-LF raw Sec61alpha shot syd tau tkv
